N-terminal peptidyl-L-cysteine N-palmitoylation (GO:0018009)
Homo sapiens, miEAA, GO Annotations indirect mature

microRNAs (16):
- hsa-miR-6818-3p
- hsa-miR-7160-5p
- hsa-miR-122-5p
- hsa-miR-4663
- hsa-miR-93-3p
- hsa-miR-6845-3p
- hsa-miR-10b-5p
- hsa-miR-6895-3p
- hsa-miR-6873-3p
- hsa-let-7c-5p
- hsa-miR-193b-3p
- hsa-miR-6817-3p
- hsa-miR-593-3p
- hsa-miR-7110-3p
- hsa-miR-3189-5p
- hsa-miR-8077
